organelle membrane
Homo sapiens, Harmonizome dataset COMPARTMENTS Curated Protein Localization Evidence Scores

A membrane that is one of the two lipid bilayers of an organelle envelope or the outermost membrane of single membrane bound organelle. (Gene Ontology, GO_0031090)

Set type: cellular component
Association: protein-cellular component associations by integrating evidence from manual literature curation
Measurement: association by literature curation

Genes (2129):
SPPL3, OPA1, CHST2, CHST5, CHST4, SLC36A1, ART1, SIDT2, TIMM44, ERGIC2, B3GAT2, B3GAT1, C19orf12, HLA-DQB1, HLA-DQB3, CHMP7, ENTPD6, MPDU1, GCNT2, EBP, LNPEP, SEC61A1, ATP5F1C, NPC1, GGA1,
TMEM165, TAP1, TAP2, DUX4L6, SLC18A2, SLC18A1, SLC17A5, SLC17A3, STS, SYT1, SYT4, SYP, SMPD3, ANKFY1, MCL1, BOK, PCSK7, VPS28, ATP7A, ATP7B, ZW10, NUP107, AHRR, BCL2, SPATA18,
GPR143, RAB6A, RAB6B, SPART, HGSNAT, NAT8, COX5A, COX5B, SLC35F6, ALG3, RTN1, FECH, GPHRB, GPHRA, WDR11, PLOD3, SLC25A31, SLC25A32, POMT1, AGPS, ALDH3A2, GCHFR, CALY, RFFL, RAB27A,
RAB27B, CYP2D6, CKMT2, CKMT1A, CKMT1B, OCA2, STARD3NL, AP1S1, UBA52, FUT2, ATP10B, TRABD2A, TYMS, EMD, PEX11G, USP19, CHCHD6, TMTC2, B4GALNT1, CHST12, PLD6, PLD1, SCNN1A, HACE1, ATF6B,
ARL3, ARL6, CYP3A5, TPCN1, MAOB, MAOA, RCE1, ABCB7, ABCB6, ABCB9, GOLGB1, LRP2, HLA-DOA, HLA-DOB, STIM1, ANTXR2, PLEKHF2, HLA-DQA1, HK2, HK1, SAMD8, GDAP2, GDAP1, FDFT1, CYP27A1,
TTC19, KIF16B, CEMIP, AADAC, COL6A1, PCM1, LRRK2, MRPL19, P2RX4, RMDN3, CHKB, VPS53, VTI1B, NUP153, SERPINA5, RASGRP1, DAB2, RAB5C, COX6C, SLC35C1, TECPR1, COQ4, CHMP1A, TMBIM1, ENTPD4,
ENTPD2, SGPL1, COX6A1, COX6A2, SNX33, NUS1, ATP6V1E1, HSD17B4, PSKH1, SLC29A3, CBX3, SSR1, SSR2, SSR3, SSR4, HM13, OXA1L, SLC12A4, DPM3, DPM2, CKAP4, BCL2L1, OS9, ABL1, TMED7,
TMED2, TMED1, BAIAP2L2, MFSD12, ATAD1, TCIRG1, EEA1, RINT1, PINK1, RPS6KB1, ST6GAL1, LARGE1, SCRN1, CALHM1, HPN, MIEF1, MIEF2, WDR41, WDR44, TMEM67, ITM2B, VPS25, VPS52, DNAJC13, CYP1A1,
CYP1A2, FIS1, CYP2A6, RHOT1, RHOT2, PTGIS, AP3M1, DHFR2, ESYT1, ESYT2, ESYT3, PXMP4, CYP2C18, MPV17L, BSCL2, GRB14, ZNRF2, TESPA1, ATP2C1, MAN1A1, MAN1A2, SYN3, RAP1GAP, STT3B, STT3A,
NUP98, NUP93, PHLDA1, SMAD1, SMAD3, CYP2R1, CYP8B1, AP2A1, ASAP2, ANKLE2, ARHGAP21, RSAD2, ABCG2, SLA2, GNA11, RND3, ATP6V0A4, ATP6V0A1, ATP6V0A2, ATP5F1A, SPG11, MOGS, ALDH18A1, NUP85, CABP7,
CABP1, ALAS2, CCDC6, NDFIP2, ECE2, ECE1, ACADVL, CAV2, CAV1, LMNB2, LMNB1, JMJD7, APPL1, APPL2, SIGMAR1, STK11IP, ATP5PF, ATP5ME, ATP5PD, ATP5PO, ATP5F1B, ATP5F1E, ATP5F1D, CYP46A1, MIA3,
PLA2G4B, NDUFA11, NDUFA12, NDUFA13, UGT3A1, MTOR, HIP1, CTNS, B4GALT1, B4GALT3, B4GALT2, B4GALT5, B4GALT4, B4GALT7, CSPG5, ARFGEF1, ARFGEF2, PDCD10, TMEM59, MPV17, VAPB, DMTN, DMBT1, PMEPA1, QSOX1,
RUFY1, NDC1, TRIM27, GNPAT, TMPO, CANX, CYP2B6, AMFR, USO1, TBC1D20, FUNDC1, WDFY3, SLC27A5, SLC27A4, SLC27A2, ALOX5AP, SLC24A5, GPER1, OMA1, RHBG, MTG2, MTG1, RBSN, RAB8B, RAB8A,
ACAD11, PLOD2, PLOD1, LST1, USP17L2, AP1S2, AP1S3, DCSTAMP, FUT7, FUT6, FUT5, FUT4, FUT3, FUT1, ATP5MF, PEX11A, PEX11B, STARD13, MGAT1, MGAT2, MGAT3, MGAT5, GNPTAB, USP30, SHMT2,
LDLRAD4, RHBDF1, MSTO1, CYP2C19, TMX1, VAC14, CYP2J2, UBIAD1, AQP1, ERAL1, APOL2, SMAGP, XYLT1, ATP6V0B, ATP6V0C, LAMP5, LAMP3, LAMP2, LAMP1, UQCR11, TRPM8, TICAM2, REEP1, MAPK8IP1, SEC31B,
SEC31A, SQLE, SPTLC2, SPTLC3, SPTLC1, ABCD1, ABCD3, ABCD2, ABCD4, NDUFAF5, NDUFAF4, NDUFAF6, NDUFAF1, NDUFAF3, TIMM50, HLA-DMA, VOPP1, MAVS, CYP7B1, UQCRQ, UQCRH, UQCRB, ATP6V0D2, ATP6V0D1, AGPAT3,
GPAT3, SDHA, SDHC, SDHB, SDHD, CYP3A43, SLC66A1, ADRA1A, ADRA1B, TOMM5, ATP6V1C2, ATP6V1C1, VPS37D, VPS37C, VPS37B, VPS37A, ANXA3, M6PR, CPT2, BCAP31, VPS35, VPS39, GPRC5A, GPRC5C, ALG10,
GATM, GNB4, GNB1, GNB2, CLN5, CLN3, HRAS, DTNBP1, LETM1, RAB7A, ANPEP, PGAP6, SGMS2, SGMS1, CREB3, GALNT1, PSEN2, PSEN1, SLC25A22, SLC25A21, SLC25A26, SLC25A27, COPB1, COPB2, SNX17,
SNX16, SNX10, SNX18, MICU1, SPARC, AP3S1, ORMDL3, ORMDL1, PLCE1, SORD, RHOB, RASGRF2, NCS1, GRM6, GK, DHRS9, DHRS4, TPR, CYP4B1, CTDNEP1, TOMM20, VKORC1L1, TXNDC12, EMC9, EMC8,
FLOT1, EMC3, EMC2, EMC1, EMC7, EMC6, EMC4, APPBP2, MEAK7, COTL1, ATAD3A, NDUFB9, NDUFB8, NDUFB7, NDUFB6, NDUFB5, NDUFB4, NDUFB3, NDUFB2, NDUFB1, PHB1, EPHB1, C6orf89, GAD1, STEAP2,
STEAP4, WHAMM, GABARAP, SPTSSA, SPTSSB, ABCA7, ABCA2, DERL1, DERL2, DERL3, YME1L1, GORASP2, SURF4, CYP7A1, MAP2K2, ATP5MC3, ATP5MC2, SNF8, GOLIM4, SPPL2A, SPPL2C, SPPL2B, ATP2A1, ATP2A2, CYP27B1,
AFTPH, SPHK2, HLA-DPA1, DENND4C, CLCN3, CLCN7, CLCN6, CLCN5, MRC1, LGALS3, PTGS2, PTGS1, RASSF9, TTC1, PIKFYVE, TTC8, CYP26A1, HSP90B1, ZFYVE27, ZFYVE26, TPCN2, ZFYVE28, SLC37A4, B3GNT1, HLA-DRB3,
HLA-DRB1, HLA-DRB4, HLA-DRB5, YIF1A, STOML2, GNAQ, GNAS, GPAA1, SLC44A2, COQ7, SMDT1, RNF5, LEMD3, LEMD2, NAPG, LGR5, SEC24D, SEC24C, PMEL, COPZ1, COPZ2, STX7, INSIG1, COPG2, NDUFV2,
DDOST, MCOLN1, MX1, ERLIN1, ERLIN2, HEPACAM2, GCC2, MCU, CD63, CD68, G6PC1, ERP44, VPS26A, SREBF2, SREBF1, SLC28A3, PARP16, SPNS1, RAB2A, RAB21, RAB26, CD74, COX18, COX10, COX15,
YKT6, TOR1A, GBA1, TMEM70, RDH14, B3GALNT1, ATF6, ATF2, PLPP3, KIAA0319, B3GALT4, SENP2, HERPUD1, SLC25A20, AP2S1, NDUFA6, NDUFA7, COXFA4, NDUFA5, NDUFA2, NDUFA3, NDUFA1, NDUFA8, NDUFA9, SLC26A11,
SDCBP, MITD1, GPLD1, SLC39A8, SLC39A7, RET, TMEM63A, COA1, COA3, TRAM1, VAMP1, VAMP2, VAMP7, VAMP8, VRK2, SEC13, JMJD7-PLA2G4B, SIRT1, PSENEN, PGAP3, LITAF, ASPH, LBR, ATP1B4, SNX3,
SNX2, SNX1, SNX6, SNX5, SNX4, SNX8, GABRA2, SEC61B, NEU4, NEU1, SLC30A6, SLC30A2, HLA-DPB1, EIF5A, LRPPRC, NNT, PML, AP3D1, TYRP1, HSD3B7, HSD3B1, HSD3B2, KTN1, SLC15A3, PEX19,
PEX10, PEX13, PEX14, PEX16, CALN1, RNF43, AIFM2, UCP1, RAP2B, RAP2A, HADHB, LRRC59, AP1M2, AP1M1, MT-ATP8, MARCHF5, MARCHF6, MARCHF1, TMEM175, MARCHF9, MARCHF8, CLSTN2, ATG14, EPC1, TMF1,
WTAP, CYP4A11, UMOD, TREX1, MICALL1, SCARB2, SCARB1, VPS18, VPS11, MFF, ERN1, EMC10, CASP4, NCF4, DEGS1, TNK2, RPTOR, SLC25A3, RTN4, RTN2, RTN3, BACE1, WFS1, DGAT2L6, RAB10,
RAB14, LMAN2L, SLC35G1, MYRF, GAA, SCOC, ATG9A, OSBP, EHD4, EHD3, EHD2, EHD1, SNX9, TSG101, DIPK2A, SYBU, TRIM13, PGAM5, UQCRFS1, DPAGT1, HMGCR, CYP2E1, NUP50, PRICKLE1, SLC16A11,
SPINK5, CYP2A13, CD1D, CD1E, CD1B, CD1C, CD1A, ENPEP, STING1, LMAN1, IFITM3, ATP11C, ATP11B, ATP11A, A4GALT, ZFYVE9, ZFYVE1, HTT, BNIP1, BNIP3, EGFR, IMPDH2, IMMT, SLC6A4, MYL11,
NECAB3, SARAF, KDELR2, KDELR3, NR3C2, MYO7A, NAA60, WIPI1, ATP6V1D, ATP6V1F, ATP6V1A, DTL, ATP6V1H, RBM15, CYB5R3, TGOLN2, CYP11B2, CYP11B1, NCALD, ABCC4, GOLGA2, GOLGA3, GOLGA4, ENPP1, TRAP1,
DNM1L, RNF13, HMGCLL1, COX4I2, COX4I1, UQCRC2, UQCRC1, NDRG1, CISD2, SRC, SRI, EIF2AK3, TIMM17B, TIMM17A, PIGA, PIGB, PIGK, PIGS, PIGT, PIGU, PIGV, PIGY, NTRK1, AKAP6, LTC4S,
DNAJC5, BAX, BAD, PMPCA, ATP6V1B2, ATP5MG, NCSTN, SLC22A17, UCP2, ERBB2, SELENOS, AHNAK, VPS41, VPS4B, NDUFS1, NDUFS2, NDUFS3, NDUFS4, NDUFS5, NDUFS6, NDUFS7, NDUFS8, CLTA, CLTB, PITPNM1,
ZDHHC17, ATP13A2, RILP, RMC1, COX7A1, COX7A2, ICA1, AP1B1, TXLNG, SLC35D1, IL15RA, UBAP1, TMEM97, PEX1, PEX3, PEX2, PEX5, PEX6, GNAI3, GNAI1, RRAGA, RRAGB, DMPK, MAP1LC3A, MAP1LC3B,
APC2, SLC25A19, SLC25A17, SLC25A15, SLC25A11, SLC25A10, COX6B2, FIG4, SNX27, DDX19B, ARAP1, BID, DHCR24, TNFRSF1A, NDUFA10, AP2M1, DAO, BBS9, BBS1, BBS2, BBS7, ARF6, RAB11FIP3, RAB11FIP2, RAB11FIP1,
RAB11FIP5, RAB11FIP4, PEX12, CLIP3, CLIP1, FPGS, VMA21, FAR1, WASHC2C, CLGN, MMGT1, CYB561A3, DOLK, SUMO1, CYP3A7, CYP3A4, SGK1, ACP2, TMEM11, TMEM18, AMPH, ACP3, HLA-DRA, AIFM1, VAT1,
DEPDC5, SCYL2, SCYL1, CDK4, RER1, MUL1, TOMM34, B4GALT6, RABEPK, NSF, PI4K2A, TLR3, NUP205, UBXN8, CYP11A1, NDUFC1, NDUFC2, RANBP2, SLC9A6, SLC9A7, CFTR, PLPP7, NDUFAB1, TIMM10, MYOC,
MYOF, CNOT1, MYO6, EGF, SLC11A2, STK26, STK24, ATP5PB, GABARAPL2, FURIN, NUP42, CLSTN3, TIMM21, DHCR7, C2CD5, CYB5A, POR, ST3GAL3, ST3GAL1, ST3GAL5, ST3GAL4, CP, AP3B1, SRPRA, ITPR2,
ITPR3, ITPR1, STARD3, HID1, ARFIP1, PACSIN2, PNPLA8, COX8C, COX8A, SLC35A1, SLC35A2, ABCB10, SOAT2, ARL8B, ARL8A, TOR1AIP2, RNF185, ATP6V1G1, LAMTOR4, LAMTOR5, LAMTOR1, LAMTOR2, LAMTOR3, SDR16C5, GPSM1,
MLANA, DDX3X, VPS33B, VPS33A, ALOX5, CCND2, INSIG2, NDUFV3, NDUFV1, ABO, MFSD8, MCUR1, CYC1, CYP39A1, SCAMP5, SCAMP2, SCAMP1, AP1G2, RAB36, RAB31, TMEM192, MIOS, RPN1, CYP4F2, TMEM43,
SEPHS1, VASN, SLC25A2, SLC25A1, SLC25A6, SLC25A5, SLC25A4, VDAC3, TAPBP, ACSL4, TMPRSS3, ABCC10, ANO5, HIP1R, CSGALNACT2, CSGALNACT1, CYP2C9, CYP2C8, NUP35, MCUB, NOMO2, MTFP1, SLC2A8, SLC2A4, ASPNAT,
FMO2, FMO3, FMO1, FMO4, FMO5, STX17, STX16, DPP4, NDUFB11, NDUFB10, ELOVL4, ELOVL1, TECR, TMEM106B, RIC3, PLN, HTRA2, SPCS1, ACER2, ACER3, ATP5MC1, PLEKHA8, SEC63, CYP21A2, RNF144B,
VPS16, MAN1C1, FKBP8, CNEP1R1, KIF13A, HPS6, HPSE, YIPF3, YIPF5, MRTFA, PI4KB, USP8, ETFDH, GBP2, GBP1, APH1A, LNPK, SLC8B1, SELENOK, SELP, CHST9, CHST1, CHST3, CHST7, CHST6,
AAAS, MAGT1, ITGA2B, VMP1, B3GAT3, HLA-DQB2, GCNT4, GCNT1, GCNT3, LPCAT4, LPCAT2, LPCAT3, LPCAT1, PECR, SRD5A3, SRD5A2, SRD5A1, GJC1, TMEM163, SLC18A3, SLC17A6, SLC17A7, CHMP4A, CHMP4B, SYT2,
MARCO, SMPD4, BRIP1, HLA-DMB, CASQ1, CASQ2, OPTN, ACACB, PLA2G2A, FAM76B, HLA-B, HLA-A, DAGLB, HLA-G, HLA-F, GLIPR2, ALG8, ALG2, ALG1, ALG6, ALG5, NOTCH4, NOTCH1, NOTCH2, NOTCH3,
POC1B, APEH, NSD2, CALR, CHPF, NUP62, LRAT, ARCN1, AEN, BCL2L11, HSD11B1, COX7A2L, BLOC1S1, YBX1, CDIPT, OSTM1, MTX2, PHF20, PDGFC, TPTE2, RHBDD1, CHCHD3, PROS1, HS6ST1, HS6ST2,
YWHAQ, YWHAH, YWHAB, YWHAG, YWHAE, CHST11, CHST13, CHST15, CHST14, PLD2, GRIA4, AMN, EPHA4, TH, TF, SLC17A8, ARL13B, ITGB3, EXT2, EXT1, LY96, PMAIP1, HLA-DQA2, MSR1, MAPKAPK3,
KLK6, CYP24A1, PTDSS1, PTDSS2, KDSR, DSE, SCARF1, IMMP2L, AP2B1, CYP26B1, CHSY3, CHSY1, CHERP, ZDHHC21, CUZD1, ZC3HC1, RAB5A, PREB, GLG1, NOSIP, WDR3, HSD17B1, HSD17B2, HSD17B3, HSD17B7,
MRPS15, MRPS14, DPM1, TMED3, SLC11A1, SC5D, AHCTF1, ADAM8, SLC32A1, CAMK2D, CAMK2G, CAMK2A, CAMK2B, PCYT2, PGS1, GCH1, AQP6, AQP2, IRAG2, SYNE1, SYNE2, SYNE4, UBQLN4, HSD17B12, DHDDS,
SPIRE1, SPIRE2, TOMM40, TM7SF2, ATP2C2, CERS6, CERS4, CERS5, CERS2, CERS3, CERS1, EXTL3, MAN2A2, MAN2A1, B2M, PSAP, GOLPH3L, CUEDC2, AP2A2, AKIRIN1, PKD2, OGDH, LDLR, LLGL1, GAL3ST1,
INSR, HS3ST3A1, APOB, MBOAT2, MBOAT7, MBOAT4, UNC93B1, STAB1, STAB2, PITPNB, MRPS23, HS3ST6, HS3ST5, HS3ST2, SVIP, ZP3, MANEA, TBK1, CLPX, CPE, GRIA3, PLA2G4C, PLA2G4A, CYBB, CYBA,
ROR2, CYP19A1, HMOX1, HMOX2, ALG9, SEC22A, MGST2, MGST3, MGST1, LSS, VAPA, GPAM, TRIM23, KMO, RAP1GAP2, FZD2, FZD4, FZD5, PICK1, MRTO4, PTGDS, TYRO3, AK9, SUN2, SEC11A,
SEC11C, PCYT1A, PCYT1B, PARL, HLA-C, HLA-E, SLC9B2, IPO5, FADS1, FADS2, JPH2, JPH3, JPH1, JPH4, CEP70, FITM2, FUT8, SFN, GXYLT1, RHBDF2, ATL1, HS3ST3B1, ANXA8L1, TIMM10B, UBB,
UBC, PUM2, NOS3, CEP170, UQCR10, CYP2W1, DHODH, BNIP3L, CD8B, GALNT14, GALNT15, GALNT12, GALNT13, GALNT10, GALNT11, SLC51A, NCAM1, TICAM1, MAPK8IP3, PDGFA, PDGFB, PDGFD, RCC1, DGAT1, DGAT2,
DSEL, SAR1B, MFN2, ARRB1, SYNRG, GPAT4, AGPAT5, AGPAT4, AGPAT2, AGPAT1, DLG4, TOMM7, RALA, DNAJB9, TBXAS1, ANXA2, ANXA4, ANXA7, ANXA6, ANXA8, FAF1, FAF2, ZFYVE16, ALG12, ALG13,
ALG14, CDC14B, WNT5A, SGIP1, ACAP2, GALNT8, GALNT9, GALNT5, GALNT6, GALNT7, GALNT2, GALNT3, KIF1B, CACNG8, CACNG3, MAP4K2, GPD2, BRAP, XPO1, RDH10, IFI27, CD36, G6PC3, G6PC2, TRAF6,
VKORC1, CYP17A1, TMED10, MAP3K7, ST8SIA6, ST8SIA4, ST8SIA2, NLRX1, SRPRB, TOMM22, DGKH, EXOC3, CENPT, RYR2, SH3GL2, GAD2, STEAP3, GPAT2, CHPT1, GORASP1, SURF1, SCAP, UGCG, ATP2A3, TMC6,
TMC8, SYNDIG1, VCP, CLCN4, MYO1B, LPGAT1, CAPG, LMBRD1, MMP24, B3GNT4, B3GNT5, B3GNT6, B3GNT7, B3GNT3, B3GNT8, TBC1D4, NMNAT2, COQ2, RNF6, LGR6, SLC35B3, SLC35B2, SLC35B4, TUSC3, SEC24A,
SEC24B, NECAP2, COPG1, GTPBP4, PLP2, TRDN, MDM2, TIMM9, CUBN, RPS6KA2, PIGP, BET1, KAT8, TMEM79, RDH11, MGARP, MBTPS2, MBTPS1, PRODH, B3GALT6, GUCY2D, GUCY2F, SENP1, SAMM50, BSG,
CYP1B1, CA4, CYP4F12, CYP4F11, FMN2, MYD88, TOMM70, TRIM72, CAT, CEPT1, MOAP1, VAMP4, YWHAZ, GOSR2, SELENOI, PGAP1, PGAP2, WLS, C1GALT1C1, GRIA2, GRIA1, MLEC, SLC30A8, SLC30A5, SLC30A7,
SLC30A1, RAF1, NSMF, CRLS1, RAB3A, CYP2U1, SLC16A3, SLC15A4, ATP5MK, AIFM3, UCP3, RAP2C, HADHA, OSBPL3, OSBPL6, GJB1, EDEM2, EDEM3, EDEM1, HCCS, PHB2, NME4, MATR3, CPT1A, BCS1L,
SGPP2, SGPP1, MED7, UST, GBF1, CASP8, DOLPP1, HYAL2, DEGS2, BLZF1, IRAK2, IRAK1, IRAK4, TNKS, ZDHHC9, KPNB1, RAB13, RAB12, RAB17, RAB1A, SEC23A, NDST1, NDST2, UGT1A9, UGT1A4,
UGT1A6, UGT1A7, UGT1A1, PDIA6, PDIA5, CD163, CD207, PTGES, ATP5MJ, CD14, FCGR1BP, FCGR1A, IKBKE, MTDH, LCLAT1, SLC26A6, BMF, PEMT, SQOR, SERP1, COLEC12, EQTN, SEPTIN2, RAE1, BBC3,
OSBPL1A, MALL, CD4, CD9, RYR1, RYR3, GOLGA7, DNM2, SACM1L, TIMM23, TIMM22, SLC33A1, ATP6V0E1, ATP6V0E2, GGCX, GJA1, PLAUR, PIGC, PIGF, PIGG, PIGH, PIGL, PIGM, PIGN, PIGO,
PIGQ, PIGW, PIGX, DNAJC2, GOSR1, SRP9P1, CYP26C1, VPS45, ST8SIA3, CLTC, ZDHHC13, ARFGAP1, SLC35D2, COX7B, COX7C, MAP1LC3C, SLC25A16, SLC25A13, SLC25A12, COX6B1, RAB11A, RAB11B, IRF7, RAB15, WASL,
CYP2F1, BBS4, ARF3, ARF1, PAK1, NSDHL, CHPF2, CERT1, UQCC2, TMEM231, TAB3, TAB2, TAB1, LRIT1, TMEM17, MTMR4, DTX2, RB1CC1, TLR7, TLR4, TLR8, TLR9, UBXN7, UBXN1, SYVN1,
GHRHR, TSPO, SLC9A8, SLC9A9, MSMO1, TMEM38A, TMEM38B, COG2, L2HGDH, IRAG1, CDS1, CDS2, CACNG2, CACNG4, RECQL5, PPOX, DISP3, ST3GAL2, ST3GAL6, PPM1L, PLD4, CYP2S1, CD320, SRP9, MGLL,
COPA, COPE, PNPLA3, PNPLA2, DAD1, SLC35A3, SOAT1, COASY, MVB12B, MVB12A, CYCS, OSTC, RPS27A, HS2ST1, REP15, TAMM41, AP1G1, RAB35, HSPA5, HSPA8, PPP2R2B, TAFAZZIN, RDH5, RPN2, CYP4F8,
NOSTRIN, CYP4F3, CYP51A1, VDAC2, VDAC1, ACSL1, ACSL6, ACSL5, ATCAY, LPIN2, LPIN3, LPIN1, STX10, ELOVL6, ELOVL7, ELOVL5, ELOVL2, ELOVL3, SEMA4C, ZNF224, SPCS2, SPCS3, ACER1, MGAT4A, MGAT4C,
MGAT4B, C1GALT1, MCFD2, ST6GALNAC4, ST6GALNAC2, PI4KA, MYO5B, OTOF, FZR1, FAAH, BCL2A1, PTPMT1, MTCH2, MTCH1, MTARC1, MTARC2, FKBP14, FKBP10, FKBP11, GHITM, FKBP1B, FKBP1A, SHANK3, SHANK2, SPATA19,
MPC2, MPC1, KLHL12, SLC25A35, SLC25A34, SLC25A37, SLC25A36, SLC25A30, SLC25A33, SLC25A39, SLC25A38, MYO19, BCL2L10, PGR, HIGD2A, HSPD1, MTX1, ST20, FGR, ABCB8, PEX5L, PLEKHF1, P2RX1, P2RX3, P2RX2,
P2RX5, P2RX6, SH3GLB1, TEKT3, TTC9B, DNAJC15, BCL2L2, TMED9, SERINC1, DNAJC19, LETM2, SYPL1, SYPL2, DUSP21, SLC25A53, SLC25A52, SLC25A51, LETMD1, P2RX7, DMAC2L, MACO1, SNN, FITM1, TOMM40L, MFN1,
THEM4, CASK, SLC25A23, SLC25A24, SLC25A25, SLC25A28, SLC25A29, HIGD1A, ATAD3B, MTHFD2L, SLC39A13, MTX3, CHDH, TIMM8A, TIMM8B, SLC44A1, BRI3BP, STX6, NOA1, ROMO1, COX11, VAMP5, GIMAP5, SFXN4, GUF1,
CDC42, MICOS10, CPT1C, SLC25A40, SLC25A41, SLC25A42, SLC25A43, SLC25A44, SLC25A45, SLC25A46, SLC25A47, SLC25A48, MLXIP, EXOG, COQ10B, COQ10A, DOP1B, APOOL, RETSAT, CISD1, AKAP1, ATP6V1B1, IMMP1L, CRAT, SLC25A14,
GK3, SLC25A18, CUL3, MRS2, TIMM13, GOLPH3, BAK1, CYB5B, MYO18A, SYNPR, ACSL3, TMEM126A, AHNAK2, GK2, FKBP4, FKBP5, FKBP6, FKBP7, FKBP2, FKBP3, FKBP9, FKBPL, GIPC1, UPK2, PDK4,
IFT88, SYT9, UNC50, PCSK4, MCCC1, PC, PAM, LYN, RHBDD2, B4GALNT4, B4GALNT2, B4GALNT3, RFNG, SCO1, PPIF, HERC2, TRAPPC3, FAHD1, MRPL17, DENND1A, ANKS4B, OCIAD2, EFHD1, SOD2, COX7B2,
DRD4, DRD2, KRTCAP2, SARM1, NPHS1, TMEM201, HMGCS2, DNAJC11, CLTCL1, SYNE3, OTC, ULK1, SV2A, EXTL1, EXTL2, CUX1, CUX2, FNDC1, ACOX1, BDH1, EDNRA, EDNRB, TTYH1, ACAA2, CMTM3,
DHRS7C, SYCN, AK2, SUN1, ABCA12, CACFD1, TST, ARMCX3, CLCA1, EPN2, PORCN, AFG3L2, REEP2, REEP6, ARL6IP1, DUOXA1, DUOXA2, NIPSNAP1, MFNG, SYS1, TOMM6, INPP5E, ANXA1, CPOX, HSD17B10,
RP9, POLG, ATP5F1EP2, EPS15, ACADS, SEC16A, SEC16B, ACADL, FXYD3, TMEM184A, DHRS1, HRG, HRC, ST8SIA5, ST8SIA1, WAS, NUMA1, FLOT2, TSPEAR, POFUT4, POFUT3, ABCA3, NCK1, NCK2, FNDC3A,
SPACA1, SYNGR1, ASS1, RAC1, RNF133, GRPEL2, REPIN1, SBF2, ACAT1, RHO, ATG16L1, PEX26, ACTR3, STX8, STX5, GNPTG, NECAP1, SMO, ASPSCR1, PAM16, COX16, CANT1, SLC3A1, B3GALT1, SNPH,
MYORG, LFNG, VAMP3, WASF1, SFXN5, SFXN2, SFXN1, SSTR3, SLC30A3, APEX2, OSBPL8, CABS1, FDXR, TRIQK, SYNJ2BP, MDH2, TOMM20L, SOX10, ZDHHC2, SEC23B, SCO2, HMGCL, GCDH, IDH2, SLC5A6,
MPST, GOLGA5, LDHD, LAPTM5, EDA, DNAJC3, PMPCB, HAAO, IZUMO1, POMK, STAR, TEX101, JAGN1, CD46, GRB2, MTMR2, PRKCI, ECI1, RPH3AL, LMF1, SNCA, COP1, GSTK1, RRBP1, NUCB2,
TRIP11, SLC35A4, SLC35A5, TIMM23B, RNF180, CST3, ATP6V1G3, ATP6V1G2, HADH, ABCA8, SCAMP3, TMEM190, DECR2, STX1A, GOT2, CNP, KCNQ1, ZG16, DPY19L2, GPX4, ST6GALNAC5, SUCLG1, CPS1, BET1L, GNAT1,
ULK2, SPTBN5, WIPI2, ATG2A, ATG5, OPN1MW, NAPEPLD, GRK1, OPN1SW, OPN1LW, DHRS3, ABCA4, GNAT2, OPN1MW2, ATG12, PDE6B, PDE6A, PDE6G, GUCA1A, GUCA1C, GUCA1B, PROM1, GNGT1, PRPH, CDHR1,
ROM1, PHLPP2, CNGA1, CNGA3
